Alveolar cell Type 2, Lung, Lung Adenocarcinoma
Homo sapiens, CellMarker 2.0

Cell Ontology: CL:0002063
Papers: Single-cell RNA sequencing reveals distinct tumor microenvironmental patterns in lung adenocarcinoma. Oncogene 2021 (PMID 34663877)
Tissue: Lung
Condition: Lung Adenocarcinoma

Marker genes (3):
- ABCA3 (ATP binding cassette subfamily A member 3): experiment (PMID 34663877)
- SFTPB (surfactant protein B): experiment (PMID 34663877)
- SFTPC (surfactant protein C): experiment (PMID 34663877)
